germline cell cycle switching, mitotic to meiotic cell cycle (GO:0051729)
Caenorhabditis elegans, WormEnrichr library Coexpression Predicted GO Biological Process 2018

Set type: genes predicted for the term from their co-expression with genes already linked to it

Genes (167):
gld-3, cpg-2, marc-3, zwl-1, him-6, rga-3, uba-1, wago-4, npp-15, pash-1, rrf-3, cdc-25.1, C01F1.6, ani-2, coh-4, cgh-1, uba-2, npp-21, pold-1, hcp-1, mut-14, npp-9, F26F2.7, cpb-3, puf-5,
mut-7, ani-1, lex-1, mel-28, hsr-9, prg-1, ced-3, gon-4, elli-1, ulp-1, rcor-1, rsa-2, smc-4, wrn-1, pgap-1, rad-51, par-4, mex-1, drp-1, gld-1, npp-6, mrp-4, czw-1, sep-1, zipt-7.1,
meg-4, puf-3, plk-1, ect-2, samp-1, ima-1, dro-1, F52B5.2, sin-3, orc-1, exo-3, F25G6.9, aptf-3, gfat-2, cyp-31A2, hcp-4, dna-2, ntl-2.2, hat-1, icp-1, mans-4, abi-1, acly-2, tbc-2, drsh-1,
mrp-7, T16G12.6, npp-10, pole-1, ima-2, F56D2.2, rpn-5, sdha-2, immt-2, nmy-2, usp28, glh-2, rnp-8, hop-1, zyg-12, zyg-9, polh-1, mre-11, rod-1, rtel-1, K12D12.5, cpg-1, htp-3, scc-1, rpn-2,
him-1, cyp-31A3, clk-2, efa-6, cdc-48.1, hira-1, chl-1, hcp-2, tim-1, him-3, let-99, mex-5, sun-1, chin-1, spd-1, xpf-1, hrde-1, spd-5, kca-1, nasp-2, aspm-1, ufd-3, isw-1, natc-1, usip-1,
nos-3, zif-1, sart-3, C17G10.1, npp-3, dog-1, cas-2, spd-2, tbcd-1, glp-1, crml-1, sqv-5, nos-1, cin-4, ari-1.4, ego-1, such-1, cdt-2, ints-2, msh-2, wee-1.3, rme-2, ifet-1, cku-70, gld-4,
puf-8, egg-4, klp-19, nop-1, cpar-1, imb-3, xpb-1, Y57A10A.31, msh-6, npp-14, snpc-1.2, pup-2, egg-5, gla-3, gex-3, plk-2, ife-3
